Organism: Homo sapiens
Source: TransmiR v3, ChIP-seq

Level 1: binding at a predicted promoter (2):
hsa-mir-10396a, hsa-mir-3648-2

Transcription factor: ALOX5 (arachidonate 5-lipoxygenase)
